Monocyte, Iliac crest, Acute Myeloid Leukemia
Homo sapiens, CellMarker 2.0

Cell Ontology: CL:0000576
Papers: Single-Cell RNA-Seq Reveals AML Hierarchies Relevant to Disease Progression and Immunity. Cell 2019 (PMID 30827681)
Tissue: Iliac crest
Condition: Acute Myeloid Leukemia

Marker genes (1):
- CD14 (CD14 molecule): experiment (PMID 30827681)
